Organism: Homo sapiens
Source: ChEA3 tissue library, heart
Content: genes co-expressed with the factor in samples of this tissue

Co-expressed genes (300):
MDM4, CHD6, ZNF587, TNRC6B, ZNF431, SLC60A2, UBN2, KANSL1, SETD2, TUT4, AGO3, HELB, ZNF426, ARID2, NIPBL, ANKRD17, ATAD2B, ZBTB8B, DICER1, RREB1, CHD2, ZNF606, EMSY, ATF7IP, MTRFR,
TTC28, ZKSCAN3, ZNF141, TCEANC2, ZNF318, NOL9, MBD5, WDFY3, CEP43, ICE2, SCAF8, BDP1, SSBP2, CYB5R5, ZNF562, ZSCAN30, NCBP3, PCDHA4, RAD54L2, NR2C2, ZNF776, MRTFB, RBM26, MAP3K4, SMAD2,
RBM28, ZNF708, CDKL5, RTTN, ZNF26, MPHOSPH9, PDS5B, CEP95, CEP350, CENPC, ERCC6L2, ZNF236, SPG11, UBR5, TNRC6C, DMTF1, ERC1, ABI2, JMJD1C, PRR14L, MLLT10, ZNF714, FAM227A, RAPGEF6, ZNF660,
NSD3, CNTRL, XRCC2, ZNF207, TNKS, NKTR, MTPAP, CHD8, PBX1, KMT2A, DDHD1, ZNF483, KMT2C, RBM33, ZNF652, BPTF, ZNF507, ANGEL2, LATS1, HTT, HUWE1, AL023806.1, BTBD7, MYO9A, SYNRG,
CFAP221, ZNF250, ZNF451, BMPR1A, ERVW-1, ZNF737, ZNF793, CCDC30, BIRC6, SECISBP2, MRPL42, LINC02210, GPALPP1, HNRNPA1P54, ZNF429, GIGYF2, ZNF462, DDX6, PDE6A, ASH1L, GON4L, MAGI3, WDR27, SENP5, RAPGEF2,
KLRD1, MSH5, REV3L, KAT6B, AKR1B15, CNKSR3, DENND11, ZNF430, RANBP2, TJP1, SENP7, SON, TNRC6A, CCNT2, ZNF788P, ZNF254, ZDHHC15, ZNF268, ZNF519, GPATCH2L, PIK3C3, ZNF37BP, MTOR, ASB3, AMER1,
RP11-169L17.3, RBSN, ZBTB25, LRRC57, TFDP2, CDKAL1, SMG1P3, PAXIP1, CBFA2T2, ZNF551, HINFP, GRK3, HACE1, SPATA6L, ZNF43, RAB11FIP1P1, CCDC122, WDFY2, QSER1, TRMT10B, DDX17, BRAF, ELF2, USP8, ICE1,
ZNF557, BLTP1, MLH3, MAPKAPK5, ZNF407, NCOR1, ZNF549, ZBED6, ZBTB34, ITK, RUNX1T1, PCM1, RP11-536C10.3, TPR, STK3, ZNF623, ZNF7, ZNF780A, ARFGEF1, C6orf163, NUP153, U2SURP, TP53BP1, ZNF480, C4BPB,
LRP6, FAM193A, NCOA2, FOXJ3, UTRN, ZNF460, ZNF721, ZNF532, BAZ1B, ZNF595, REST, DYRK1A, CDK5RAP2, HIP1, DENND4C, ZFP14, BOD1L1, SETBP1, ZNF333, SP1, MSL2, SPICE1, LIFR, SIN3A, SETX,
ZNF552, FAM135A, POU2F1, KYNU, BCAS3, PHACTR4, CTCFL, RPS20P22, AGO1, HECTD1, TTC17, PRPF8, ZNF91, STK33, NUP155, ARHGAP32, RNFT2, OTULIN, ZSCAN25, INTU, C15orf40, AFF1, RNF168, SUDS3, SLX4IP,
ZC3H11D, APOL4, MKLN1, RALGAPA1P1, TARBP1, RALGAPA2, SYNE2, ZFYVE26, PHC3, C8orf44, RUFY3, ZDBF2, ZFP62, AFDN, ZNF33A, TRAPPC2, SZT2, ZNF594, DZIP3, FANCC, SHPRH, MEIOC, ANKRD36, ZNF493, KMT2E,
NPFFR1, HERC1, OTUD3, MED28, BCL2L14, PPP1R9A, INO80D, MED17, ZNF726, UBXN7, KLF8, CKAP5, SPEN, CCDC88A, ZNF644, GATAD2B, MCM8, EPC1, VPS13B, AC073333.1, RP11-454F8.2, PROM2, SHISA9, INTS2, ZFYVE16

Transcription factor: ZNF445 (zinc finger protein 445)
